Disease: X-linked recessive hypophosphatemic rickets
Species: Xenopus laevis
Database: Alliance of Genome Resources disease annotations
Description: A rickets that has material basis in mutation in the CLCN5 gene on chromosome Xp11.22.
Identifier: DOID:0080353
Parent terms: is a X-linked recessive disease; is a Familial Hypophosphatemic Rickets
Evidence codes: IEA electronic annotation

Associated genes (1):
- clcn5.L (chloride channel, voltage-sensitive 5 L homeolog): implicated via orthology, IEA based on CLCN5 (Hsa)
